Postmenopausal Osteoporosis
Rattus norvegicus, Rat Genome Database disease ontology annotations

Metabolic disorder associated with fractures of the femoral neck, vertebrae, and distal forearm. It occurs commonly in women within 15-20 years after menopause, and is caused by factors associated with menopause including estrogen deficiency.

Identifier: DOID:9004914
Synonyms: perimenopausal bone loss; perimenopausal bone losses; Postmenopausal Bone Loss; Postmenopausal Bone Losses; Post-Menopausal Osteoporoses; postmenopausal osteoporoses
Parent terms: is a osteoporosis
Evidence codes: IEP expression pattern; IMP mutant phenotype; ISO sequence orthology

Genes annotated directly (27):
- Fgf23 (fibroblast growth factor 23): ISO PMID:24101107
- Col1a2 (collagen type I alpha 2 chain): ISO from ClinVar PMID:21520333
- Vdr (vitamin D receptor): ISO from GAD PMID:15118671 | treatment, ISO PMID:16604479
- Igf1 (insulin-like growth factor 1): ISO PMID:11063288
- Ptk2b (protein tyrosine kinase 2 beta): IMP PMID:17537919
- Fdps (farnesyl diphosphate synthase): ISO from CTD PMID:31774873
- Nrip1 (nuclear receptor interacting protein 1): susceptibility, ISO PMID:22335445
- Nfatc1 (nuclear factor of activated T-cells 1): treatment, IEP PMID:31399090
- Hif1a (hypoxia inducible factor 1 subunit alpha): ISO PMID:18067744 | treatment, IMP PMID:24023068
- Lrp5 (LDL receptor related protein 5): ISO from ClinVar
- Tgfb1 (transforming growth factor, beta 1): ISO from CTD PMID:10750555
- Cyp19a1 (cytochrome P450, family 19, subfamily a, polypeptide 1): ISO PMID:17118999
- Il6 (interleukin 6): ISO from CTD PMID:9032749
- Acp5 (acid phosphatase 5, tartrate resistant): IEP PMID:19736603
- Pls3 (plastin 3): ISO from ClinVar PMID:25741868
- Esr2 (estrogen receptor 2): susceptibility, ISO PMID:16777502; ISO PMID:17945165; ISO PMID:22335445
- Cat (catalase): ISO from CTD PMID:17227729
- Col1a1 (collagen type I alpha 1 chain): ISO from ClinVar PMID:12590186
- Esr1 (estrogen receptor 1): susceptibility, ISO PMID:16972020 | treatment, ISO PMID:16604479
- Pth (parathyroid hormone): ISO from CTD PMID:20567999
- Il7 (interleukin 7): treatment, ISO PMID:23662133
- Bmp15 (bone morphogenetic protein 15): susceptibility, ISO PMID:22335445
- Ar (androgen receptor): ISO PMID:12593895
- Tnf (tumor necrosis factor): ISO from CTD PMID:9032749
- Ptger4 (prostaglandin E receptor 4): treatment, IMP PMID:11917107
- Igf2 (insulin-like growth factor 2): treatment, ISO PMID:16753016
- Il1b (interleukin 1 beta): ISO from CTD PMID:9032749
